Organism: Homo sapiens
Source: singleCellBase
Tissue: Skin

Markers, PMID 33238152 (1):
KRT14

Cell type: Milotic cell, Skin
Papers: A Single-Cell Transcriptomic Atlas of Human Skin Aging
